lymphatic endothelial cell differentiation
Homo sapiens, miEAA, miRPathDB GO Biological process mature

microRNAs (1):
hsa-miR-203a-3p
